Organism: Schizosaccharomyces pombe
Source: PomBase single-locus phenotype annotations

Genes whose perturbation gives this phenotype (1):
- mcm4 (MCM DNA helicase complex subunit Mcm4): cdc21-M68 (unknown, Not assayed or wild type, microscopy) PMID:18180284; mcm4-tstd (fusion_or_chimera, Not assayed or wild type, microscopy) PMID:18180284

Phenotype: increased number of double-strand break sites during mitotic S phase
A cell phenotype observed in the vegetative growth phase of the life cycle in which the number of sites of double-strand breaks in DNA is greater than normal during S phase of the mitotic cell cycle.
Identifier: FYPO:0005068
Synonyms: accumulation of double-strand break sites during mitotic S phase; increased number of double-strand break sites during S phase during vegetative growth; increased number of double-strand break sites during S phase of mitotic cell cycle
Parent terms: is a increased number of double-strand break sites during vegetative growth
